low-density lipoprotein particle
Homo sapiens, miEAA, miRPathDB GO Cellular component mature

microRNAs (5):
- hsa-miR-5591-5p
- hsa-miR-920
- hsa-miR-6726-5p
- hsa-miR-4300
- hsa-miR-199a-5p
